microRNA set: RNA transmembrane transporter activity (GO:0051033)
Species: Homo sapiens
Database: miEAA, GO Annotations indirect mature

microRNAs (14):
- hsa-miR-15a-5p
- hsa-miR-15b-5p
- hsa-miR-16-5p
- hsa-miR-195-5p
- hsa-miR-26b-5p
- hsa-miR-3187-3p
- hsa-miR-3926
- hsa-miR-424-5p
- hsa-miR-4435
- hsa-miR-4701-5p
- hsa-miR-497-5p
- hsa-miR-548s
- hsa-miR-588
- hsa-miR-6838-5p
